generation of precursor metabolites and energy
Bos taurus, Gene Ontology annotations

The chemical reactions and pathways resulting in the formation of precursor metabolites, substances from which energy is derived, and any process involved in the liberation of energy from these substances.

Identifier: GO:0006091
Parent terms: is a metabolic process
Child terms with annotated genes: glycolytic process (31); NADPH regeneration (13); pentose-phosphate shunt, non-oxidative branch (4); energy derivation by oxidation of organic compounds (210); electron transport chain (91)
Aspect: biological process
Evidence codes: IEA electronic annotation; ISS sequence or structural similarity

Genes annotated directly (4):
- POMC (proopiomelanocortin): involved in, IEA
- NNT (nicotinamide nucleotide transhydrogenase): involved in, IEA
- CROT (carnitine O-octanoyltransferase): involved in, ISS PMID:10486279
- ACOX1 (acyl-CoA oxidase 1): involved in, ISS

Further genes annotated to more specific terms (225):
A0A3Q1LGX7, A0A3Q1LKB8, A0A3Q1LY19, A0A3Q1M132, A0A3Q1M1C3, A0A3Q1M4R3, A0A3Q1M728, A0A3Q1M7G3, A0A3Q1MQG7, A0A3Q1MZQ1, A0AAA9SEY3, A0ABI0NMN6, A0ABI0NMX6, ACO1, ACO2, ADGRF5, ADPGK, AGL, AIFM2, ALDOA, ALDOB, ALDOC, ATG12, ATG2A, ATG3,
ATP5F1A, ATP5F1B, ATP5F1C, ATP5F1D, ATP5F1E, ATP5ME, ATP5MF, ATP5MG, ATP5PD, ATP5PO, ATP6, ATP8, BLOC1S1, BPGM, C2H2orf69, COQ10A, COQ10B, COX1, COX2, COX3, COX4I1, COX4I2, COX5A, COX5B, COX6A1,
COX6A2, COX6B1, COX6B2, COX6C, COX7A1, COX7A2, COX7A2L, COX7B, COX7B2, COX7C, COX8A, COX8B, CS, CYC1, CYCS, CYCT, CYTB, DLAT, DLD, DLST, E1B959, ENO1, ENO2, ENO3, ENO4,
EPM2A, ETFDH, FDX1, FDX2, FDXR, FH, G6PD, GAA, GAPDH, GAPDHS, GBE1, GCK, GPI, GSK3B, GYG1, GYG2, GYS1, GYS2, HK1, HK2, HK3, HKDC1, IDH1, IDH2, IDH3A,
IDH3B, IDH3G, KGD4, LDHA, LDHAL6B, LDHB, LDHC, LEP, LOC101903567, LOC101906743, LOC112447087, LOC132343201, LOC132343845, LOC132343906, LOC132344161, LOC132345003, LOC132345191, LOC132346172, LOC783202, MDH1, MDH1B, MDH2, MRAP2, MT-CO1, MT-CO3,
MT-ND1, MT-ND5, MTFR1, MTFR1L, MTFR2, MTLN, ND1, ND2, ND3, ND4, ND4L, ND5, ND6, NDUFA10, NDUFA11, NDUFA5, NDUFA7, NDUFA8, NDUFAB1, NDUFB2, NDUFB3, NDUFB6, NDUFB8, NDUFB9, NDUFC2,
NDUFS1, NDUFS2, NDUFS3, NDUFS4, NDUFS6, NDUFS7, NDUFS8, NDUFV1, NDUFV2, NDUFV3, NHLRC1, NR1D1, NR4A3, OGDH, PDHA1, PDHA2, PDHB, PDHX, PFKFB2, PFKL, PFKM, PFKP, PGAM1, PGAM2, PGD,
PGK1, PGK2, PGLS, PGM2, PHKA1, PHKA2, PHKB, PHKG1, PHKG2, PKLR, PKM, PM20D1, POR, PPARGC1A, PPP1R3C, PRKAG2, PYGB, PYGL, PYGM, RB1CC1, RBKS, RPE, RPIA, SDHA, SDHAF2,
SDHB, SDHC, SDHD, SHPK, SIRT3, SLC25A13, SPSB1, STBD1, SUCLA2, SUCLG1, SUCLG2, TALDO1, TKT, TPI1, UCP2, UGP2, UQCC3, UQCR10, UQCR11, UQCRB, UQCRFS1, UQCRH, UQCRQ, VPS54, WDR93
